Organism: Homo sapiens
Source: MSigDB 2026.2.Hs, GO biological process

Members (60):
ADCK1, AGK, APOO, APOOL, BCS1L, CHCHD10, CHCHD3, CHCHD6, CIBAR1, COX18, DNAJC11, GHITM, HSPA9, IMMT, LETM1, MAIP1, MFN2, MICOS10, MICOS13, MICU1, MIMS1, MOAP1, MTCH1, MTCH2, MTX1,
MTX2, MTX3, NDUFA13, NME3, OMA1, OPA1, OXA1L, PINK1, PLSCR3, PRELID3B, ROMO1, SAMM50, SLC25A46, STARD7, TAFAZZIN, TIMM10, TIMM10B, TIMM13, TIMM22, TIMM29, TIMM50, TIMM8A, TIMM8B, TIMM9, TMEM11,
TMEM126A, TOMM20, TOMM22, TOMM40, TOMM5, TOMM6, TOMM7, TOMM70, UQCC3, YME1L1

Set: GOBP_MITOCHONDRIAL_MEMBRANE_ORGANIZATION
mitochondrial membrane organization
Exact source: GO:0007006
